# pigment granule dispersal

Organism: Danio rerio
Source: ZFIN single-gene phenotypes, by affected structure or process
Aspect: biological process

The directed movement of pigment granules within a cell towards the cell periphery.

Genes whose perturbation gives this phenotype (1):
- mlpha (melanophilin a): (disrupted) WT + MO1-mlpha ZDB-PUB-071009-11; (disrupted) mlpha<j120/j120> ZDB-PUB-071009-11

Identifier: GO:0051876
Parent terms: is a establishment of pigment granule localization
